Silent pituitary adenoma
Homo sapiens, Orphanet rare diseases and associated genes

Identifier: ORPHA:314786
Parent terms: is a Non-functioning pituitary adenoma

Associated genes (2):
- AIP (AHR interacting HSP90 co-chaperone): major susceptibility factor, PMID:23321498
- MEN1 (menin 1): major susceptibility factor, PMID:23321498
